# histone H3R2 methyltransferase activity

Organism: Canis lupus familiaris
Source: Gene Ontology annotations
Aspect: molecular function
Evidence codes: IBA biological aspect of ancestor; IEA electronic annotation

Catalysis of the reaction: S-adenosyl-L-methionine + (histone H3)-arginine (position 2) = S-adenosyl-L-homocysteine + (histone H3)-N-methyl-arginine (position 2). This reaction is the addition of a methyl group to the arginine residue at position 2 of histone H3.

Genes annotated directly (3):
- LOC609469 (histone-arginine methyltransferase CARM1-like): enables, IBA; IEA
- CARM1 (coactivator associated arginine methyltransferase 1): enables, IBA; IEA
- PRMT6 (protein arginine methyltransferase 6): enables, IEA

Identifier: GO:0070611
Synonyms: histone H3R2 arginine methyltransferase activity; histone methylase activity (H3-R2 specific); histone methyltransferase activity (H3-R2 specific); histone-arginine N-methyltransferase activity (H3-R2 specific); histone-H3R2 methyltransferase activity
Parent terms: is a protein-arginine N-methyltransferase activity; is a histone H3 methyltransferase activity
